apolipoprotein A-I binding
Rattus norvegicus, Gene Ontology annotations

Binding to apolipoprotein A-I.

Identifier: GO:0034186
Parent terms: is a apolipoprotein binding
Aspect: molecular function
Evidence codes: IEA electronic annotation; ISO sequence orthology

Genes annotated directly (5):
- Hspd1 (heat shock protein family D (Hsp60) member 1): enables, ISO
- Scarb1 (scavenger receptor class B, member 1): enables, ISO
- Abca1 (ATP binding cassette subfamily A member 1): enables, IEA; ISO
- Trem2 (triggering receptor expressed on myeloid cells 2): enables, IEA; ISO
- Lcat (lecithin cholesterol acyltransferase): enables, IEA; ISO
